Disease: autoimmune uveitis
Species: Xenopus laevis
Database: Alliance of Genome Resources disease annotations
Description: An autoimmune disease of eyes, ear, nose and throat that is located in the uvea.
Identifier: DOID:0040088
Parent terms: is a autoimmune disease of eyes, ear, nose and throat; is a uveitis
Evidence codes: IEA electronic annotation

Associated genes (2):
- cxcl8a.L (C-X-C motif chemokine ligand 8a gene 1 L homeolog): implicated via orthology, IEA based on CXCL8 (Hsa)
- cxcl8a.S (C-X-C motif chemokine ligand 8a gene 1 S homeolog): implicated via orthology, IEA based on CXCL8 (Hsa)
